# CASP3 (caspase 3)

Organism: Homo sapiens
Source: GTRD 20.06
Method: at least one ChIP-seq meta-cluster of the factor in the promoter, -1000 to +100 bp from the transcription start site

Bound genes (15):
ENSG00000224565, MT-ND5, MT-TM, MT-TI, MT-TW, MT-TH, MT-TS2, MT-TF, MT-RNR1, MT-TP, MT-CYB, MT-TL2, MT-ND2, MT-TQ, MT-CO1
